Pancreas - Ductal cells (cell type enriched in tissue)
Homo sapiens, Human Protein Atlas

Genes (95):
NCMAP, REG1A, MACC1, HAMP, RHOV, KRT23, CLDN23, CCDC9B, NUAK2, TGFB2, SCNN1G, PDE11A, FSTL3, CCL20, CNGB1, SERPINB2, SLC26A9, SLC13A2, ANKRD1, ANXA13, KLC3, CLRN3, BNIP5, TFPI2, TMEM158,
CXCL16, CCL15, MMP24, SACK1E, PNLDC1, CCL2, ANXA3, FAM3D, TRIM15, PSG5, REG1B, NHERF4, CRISP2, MYO1A, AMN, OR2I1, LIPH, REG3G, SYT12, DCDC2, TFF1, CXCL3, CXCL8, MSLN, CYP2C9,
CXCL6, BMP2, CLDN1, CRISP3, TRIM10, SCGB3A1, KRT86, KRT7, HKDC1, MMP7, REG3A, ENC1, TACSTD2, CREB5, IL32, MUC5B, LRRC19, CLDN6, GPRIN2, CLDN4, RAET1L, PSG4, TNFRSF12A, LAMC2, ANKRD33B,
TMPRSS13, ITGB6, ADGRF1, AKAP7, CLDN9, EPS8L3, CYP2C19, GPRC5B, ERN2, KRT80, CXCL2, IGSF23, LRRN4, CLDN7, CYP2C18, CXCL1, TFF2, LIF, PIK3AP1, POU2AF2
